Disease: Follicular hyperplasia
Species: Homo sapiens
Database: DisGeNET, all sources
UMLS: C4014733
Class: Finding

Score 0.1 to 0.3 (11):
- FAS (Fas cell surface death receptor)
- FASLG (Fas ligand)
- CASP10 (caspase 10)
- CD19 (CD19 molecule)
- CR2 (complement C3d receptor 2)
- KRAS (KRas proto-oncogene, GTPase)
- NRAS (NRAS proto-oncogene, GTPase)
- TNFRSF13B (TNF receptor superfamily member 13B)
- ICOS (inducible T cell costimulator)
- TNFRSF13C (TNF receptor superfamily member 13C)
- STING1 (stimulator of interferon response cGAMP interactor 1)
